Organism: Mus musculus
Source: miEAA, GO Annotations indirect mature

microRNAs (25):
mmu-miR-26a-5p, mmu-miR-3074-1-3p, mmu-miR-882, mmu-miR-706, mmu-miR-185-5p, mmu-miR-7b-5p, mmu-miR-541-5p, mmu-miR-148a-3p, mmu-miR-17-5p, mmu-miR-124-3p, mmu-miR-29a-3p, mmu-miR-148b-3p, mmu-miR-494-3p, mmu-miR-532-5p, mmu-miR-143-5p, mmu-miR-495-3p, mmu-miR-511-5p, mmu-miR-126a-3p, mmu-miR-370-3p, mmu-miR-3473a, mmu-miR-361-5p, mmu-miR-143-3p, mmu-miR-759, mmu-miR-29b-3p, mmu-miR-152-3p

microRNA set: DNA methylation involved in embryo development (GO:0043045)
